Organism: Homo sapiens
Source: TFLink, small- and large-scale evidence (part 3 of 3)

Targets, continued:
GSR, PLEKHO1, IQCH, CR2, OTUD3, SNX6, TCAP, IQGAP2, MPHOSPH10, PSMD10, TUT7, EPM2AIP1, CDCA5, RWDD3, USP21, CDC26, NUDT19, LAIR1, ZNF607, CDKN2AIP, SKIDA1, ITGAM, JTB, PFDN6, TRAJ22,
PDCD10, NT5DC3, APOD, BLOC1S5-TXNDC5, MMP23B, PYGL, RAPH1, MAPKBP1, CAPZB, HARBI1, ZNF692, FAM182B, RPS10-NUDT3, GCNT3, NUP85, LAS1L, CCNH, EPC1, TNRC18, RNF26, FMC1, PDXP, CDC20, RPS2, FH,
BUB3, FBL, OTUB2, KMT2A, OAZ3, ALG1, EIF4EBP3, LY9, SYCE3, DTL, YWHAZ, NDUFA6, DOLPP1, RIPK2, SLC22A10, PTTG2, FAAH, MYNN, ANAPC10, ECI1, CFAP97, NUDCD1, BORCS7, TM9SF1, FAM76B,
SPAG7, CCDC126, GOLGB1, NBN, DMAC2L, DENND6A, DST, RAD51, LRIG3, HTATSF1, CREBBP, RNF128, EFCAB11, ZNF605, SH3PXD2B, CSTF3, CCL22, UBP1, TMEM160, NFKB2, CSTPP1, ZNF776, FAAP24, CORO7, SOCS3,
SUGT1, TRAK2, GOT1, SIGMAR1, DUOXA1, RAB11A, ADARB1, ETFB, DUSP22, ACOX1, UBXN10, ACADS, IQCB1, LRPPRC, BTG3, UPF3B, ZBTB34, GPBP1L1, MED29, TRUB2, GINM1, CHD6, NOXO1, ZNF276, ANKUB1,
ACOX3, DTNA, FGF8, SLC16A11, SIX4, APPBP2, THYN1, MAN1A2, TRPM7, TWF1, PRP4K, CDK9, HLA-DMA, UBE2M, SNX12, SPECC1, GTPBP6, DCUN1D5, WDR62, SEC24C, CDC45, PPP1R13B, NFRKB, CENPBD1P, SMUG1,
PPP1CB, U2SURP, CAPN1, PUS10, MLLT6, CD274, DNAJC28, APOL1, KLHDC10, NR2F6, SRRT, DOCK4, TRAV36DV7, FDX2, ADH5, ZNF451, EEF1A1, SND1, APOOL, RNF146, HIPK3, BCL2L1, TPH2, CGAS, TUBGCP6,
COX16, ERP29, NRP1, ERCC2, MTRES1, BOLA1, MRPL16, ALDH1A1, DNAAF5, NEK9, CDK12, ATAT1, NECTIN1, VPS35, UFM1, TRIM33, NUDT8, PFKFB3, RTKN2, SLC25A24, ITGB1BP2, PRAME, PTMA, KCNE2, UNC45A,
TAF10, THOC6, PEBP4, GTF3C3, ZNF623, C20orf96, NRIP3, EHF, SLC41A2, ZXDC, PRPF40A, UGT2B10, PALB2, ZNF367, CHMP2B, POU2AF1, TINF2, ZFYVE21, KIF5B, SLC4A7, PLA2G12A, DHRS3, AMN1, RSAD1, INTS15,
DHFR, ICAM1, C3orf49, ITGAE, PNPLA4, NUBPL, H1-0, USP24, LRR1, VPS8, AP5Z1, HEY2, GOLPH3, ROGDI, TIPIN, ERGIC3, PTP4A2, IBA57, DNASE1L1, CNOT7, FKSG59, SLAMF7, PCBP4, SPACA5, ATP2B4,
SMC2, SLCO3A1, KIAA1586, ANKRD10, ZNF491, TFE3, UQCRC1, FCSK, MTR, ZNF324, WDR54, CXCL12, ZFPM2, USP1, RASAL2, MGME1, ANXA7, NHLRC3, TMEM11, LARS2, TMCC2, FKBP2, GGT7, ADGRG6, EIF2AK4,
TSR3, PPP2R2A, RFC3, TLCD3B, JPT2, TRPV2, CDADC1, SACK1F, CHMP5, ANKRD16, CISD3, EIF1AD, MRPL50, URB1, EXOC2, GPBP1, ERMP1, PCDHGB1, NDUFC2-KCTD14, NR4A2, NADK, DTD2, MTG1, ABT1, OXNAD1,
WEE1, TBC1D2B, IVNS1ABP, CCR8, SMARCA4, C21orf91, LYSMD3, SNTA1, NEK2, SCAF1, IL6R, IFT46, NAF1, SNRPC, ADAT1, POLH, ELAVL3, DDX10, LUC7L2, MNT, EBPL, HSPA5, SMARCA2, C5orf15, HASPIN,
CFAP54, TBC1D8, NKG7, ATRIP, ZNF239, ARPC3, SLX4, LPCAT3, IRF1, ERAP1, AUTS2, EMC7, DHDDS, PPP4R3A, VPS26C, INIP, ATF3, RAI1, PLD1, TMEM141, MAGI3, POLR3H, NPLOC4, DERL2, EIF2AK3,
CCDC171, NUP37, CENPT, CNOT12, F2RL3, PAQR9, PALS1, MAEA, RNASET2, DELE1, CHN1, H2AC18, STX10, KCNQ5, HYI, ZFYVE1, ARVCF, SIGLEC10, HYCC2, JUND, SAXO2, NCKIPSD, TRIM6-TRIM34, SEPTIN11, BAG3,
SPAG16, EPHA2, HERC5, CBR4, CD55, ZNF540, DRC10, LRRC8C, LSG1, LIMD2, FAM8A1, AIRIM, PARP1, ZNF774, NLRC4, EPN1, CFLAR, UBIAD1, PKM, POLR2B, FKBP1A, G3BP1, CFAP90, TDRD7, ZSCAN32,
UBE2G1, ACY1, FNTB, GLTP, OCSTAMP, PDCD5, CCDC198, DGKI, FAM187A, MRPS18A, RAB3GAP2, AAK1, ZNF639, MX2, ANKRD6, GADD45A, PMPCB, DLG4, MFN2, ZBTB6, SNX19, LOXL4, NFIB, SETD2, INSIG1,
TRABD, USHBP1, ELOC, ZNF302, HNRNPF, C11orf71, POLG, CDC27, KRT20, ACP2, ERBIN, DNAAF3, TMEM222, AURKB, MRC2, HMSD, ZNF543, ATF7, SPTAN1, ID2, DDX18, ANKRD13B, TBL1XR1, NRG2, CTNNA3,
HTT, ICAM5, CHST12, GTPBP1, CCDC86, OXLD1, ACTR2, AMFR, MED27, FOXQ1, RNF138, NCAPD2, TIGD5, PCYT1B, LIN54, SIRT3, ELMOD2, ANKS3, APEH, GSTCD, IQCN, LCMT1, KLHDC3, MAPKAPK5, GAS2,
CAPZA2, DDX59, RBM15, GABARAPL1, AZGP1, SEC13, MPND, ACMSD, ZC4H2, ZNF850, TSTD2, NSMCE4A, BTAF1, GTF2E2, ATXN7L3B, C6orf47, DGUOK, FAM193B, PURA, UBA2, SFTPA2, ZFP62, PIK3CB, SLC7A6, RPS12,
SYNGR4, H1-5, SC5D, NGEF, FNDC5, OBI1, CYP3A43, CABLES2, OR51V1, NOSIP, DNASE2, MED22, ZNF805, SLC25A30, CHST10, TCF19, TOP6BL, ATP6V0A1, TAPT1, TM9SF4, PPP6R1, FHIP1A, GALNT18, AKR7A2, CEP57,
RNF166, COA5, NTHL1, ATL2, COL19A1, SH3BGR, STIP1, PPIL3, AGA, PDSS2, ZNF70, ST8SIA4, SLC49A4, SYNE1, HACL2, TBC1D2, ZBTB38, ATRAID, RPUSD1, CTDSP1, ITGA10, NPC1L1, INTS1, CENPQ, ZNF75A,
GLA, NCOA3, ESRP2, SRSF5, LIN28A, AGTPBP1, PRR7, METTL25B, RNF38, FMNL2, MAST1, FAM3A, MMUT, ARPC2, ABCA8, RWDD1, LMBRD2, TMED7, ZRANB3, CHD8, ALDH1L1, DGCR6L, PUM1, SUFU, RNASE2,
PLXNC1, SPECC1L, PFN4, TIGD4, KPNA1, SRSF3, ANTXR2, COQ2, CHMP4B, LEMD3, PLPP6, VTA1, TRIP10, ATP5MK, ZNF226, CYP51A1, YY1, ITGAX, TMEM223, TAB3, STXBP5, SPAG17, SLC35E4, BRD2, ADSL,
ORMDL3, MBL2, NHERF2, SLC7A11, EBF1, GABARAPL2, PPP1R3F, SCAF4, IARS2, SPAG9, TRBJ2-7, SLC2A1, SEC22C, LCAT, KRTAP10-6, EFNA3, OXR1, FBXL19, ME2, DDX49, FBXO33, TTC7A, QKI, GOLGA1, CYP46A1,
RALY, SPIRE2, SPAG5, ZNF282, NOCT, TMEM14B, RELA, ITGA2, CA13, FBXL3, CC2D1A, ATP1B1, FAM234B, DCAF6, EVI5, TSFM, ATXN3, EMC10, SNX17, INTS11, EIF1AY, GTF2IRD1, MT2A, HNRNPK, XYLB,
ARHGAP32, GMDS, ILRUN, C9orf85, FOSL2, FNBP1L, GHR, BTF3, HSF2BP, ZNF100, SCCPDH, ALG5, DMTF1, RHOBTB3, BRF2, VPS50, CAPRIN1, AGBL5, ATG5, DZANK1, SPEN, PPP1R14B, STK33, RCAN1, ZNF799,
BTN3A3, RPL39, ID3, DVL2, SP3, SEC23IP, LIMK2, MRPS16, TRIM66, JMJD4, TINAGL1, FNDC4, NANP, CHCHD5, SARDH, ATOH8, STMP1, GYS1, KIF1B, TPP2, POLR1H, CXCR4, NSMCE3, GAS2L1, ETF1,
MAPKAP1, RER1, CAMK2D, APBA1, PLXDC1, FOXK1, PAPPA, GGA1, NAA40, TRBJ2-6, SART1, FN3KRP, RAB5A, ZC3H11D, TRAV5, UBE2L5, NDUFAF7, MGST2, TMEM131, POLR1A, BNIP1, ZNF827, RABGAP1L, AFP, NOL11,
SLCO4A1, FAM117A, STAG2, ZNRD2, KCNS2, PEAK1, RPS20, FBXL13, NDUFV2, ITPRIP, L3HYPDH, SLC29A1, ARMH1, H2BC3, TFB1M, SLFN12L, MAPDA, AFMID, PIKFYVE, RPL3L, PFN1, WRN, ZFAND4, LYRM2, NEURL3,
PCNT, NLK, DUSP21, IL10RB, CPQ, PCDHA8, PTGDR2, ANKRD13C, MROH7, RGS9BP, SIRT2, RNASEK-C17orf49, MON2, APOM, ANP32A, TXLNG, CNTNAP1, ZNF83, SMIM3, SOAT1, GTSF1, ATF6, SERPINI1, MTHFD2L, NUP133,
PRPF39, KNOP1, FABP1, ATP8B2, PRKAB1, C1orf105, CENPN, PEG10, ANKRD34A, RASA1, GNG3, CHMP3, NDUFS7, OASL, RAP1B, BCL7A, FYCO1, ACAP2, SUOX, TNNC1, NLRP4, TMEM201, KIAA0753, DISC1, CENPS-CORT,
CHDH, PROC, TMEM25, AMER1, PTBP1, IWS1, MINDY2, TXLNA, BRAF, TRIB3, DHX35, MZF1, TSNARE1, MS4A1, KLHL17, STUB1, TOE1, MBNL3, RNF139, UBC, MBOAT7, VWA5A, CADPS2, LCA5L, TCN1,
ZNF865, BMPR1A, ARMC5, NPRL3, PRXL2A, TMEM185A, ZNF84, E2F3, MYO5C, PPME1, ESS2, PTPN22, CBY1, DRAM2, ACTR8, GARRE1, PCSK1N, SEPTIN9, CCDC42, SYS1-DBNDD2, PFDN4, ARID5B, ZNF568, ALG11, BARD1,
FAM221A, CFDP1, TOLLIP, ELAPOR2, ATAD3A, TMEM184B, ADAT2, TM2D2, TWSG1, HIGD2B, ZC3H11A, PTPN1, MED1, ELAVL1, FTL, XRN2, KCNN3, BIK, KLHL18, BPTF, TRMT61B, DCLRE1C, NT5C3A, BFSP1, TAF8,
SZRD1, MTIF3, H2AC6, EIF4A1, BCAS1, RGS20, PPP6C, C16orf95, AXIN1, ESR2, NAP1L1, TICAM1, TALDO1, ZNF143, ZNF331, CXCL17, DIPK1A, FBXO46, ARPC5, NUP54, SERPINF1, BST2, NEK11, L3MBTL2, ZMYM5,
ITGA7, CKAP5, POLR2L, ZNF609, SLC27A4, GFY, PSME3IP1, DLX2, YY1AP1, KLHDC8B, CBFA2T3, CNOT9, IST1, TRBJ2-2P, ZC3H6, POGLUT1, WNT2B, ZNF544, DIAPH1, PEX10, ZMYM2, RRP15, PIGK, SKAP1, TLCD4,
MMAA, RAB29, RPL4, B9D2, TRAV25, PIGC, ZNF470, TEDC1, TLCD4-RWDD3, COMMD10, MDM4, POLDIP3, AHCYL1, DPY19L4, CDC37, ZNF169, RECK, TBC1D23, TSSK6, BRCA1, EPHA5, MIIP, ZSCAN25, PRR23B, PUM3,
SERPINA11, IL5, COMMD1, RHBDD3, AFF1, GNPNAT1, CYP27A1, MTMR9, RAD54B, UTP25, UBQLN2, HNRNPM, HSPB1, CCDC112, TENT5A, RNF181, UQCC2, HDAC7, FAM168B, PRELID2, ADGRE3, TPRKB, NASP, FUCA1, OSBPL8,
U2AF1L4, STK35, SNRPB, THBS3, USP3, PARP14, FNDC3B, GCN1, SRD5A1, CXorf58, ANP32E, ZC3H3, ACAD8, KREMEN1, FAM227A, MAP1LC3B2, GPALPP1, SMG6, TMEM41B, INTS5, SDHD, CCDC97, BLVRA, STMN2, GART,
H1-4, CCDC18, TRAF5, WRAP53, HAVCR2, SYNRG, CDV3, VPS37C, IFTAP, LRP3, CFAP410, GMIP, SLC6A9, SPDYC, ZBED8L, CCNG1, TNS2, ARFIP1, NSL1, DFFB, KCTD18, SLC1A4, FZD1, PDLIM1, ZNF180,
RRP9, PSTK, NPR1, KIF18B, COX7A2, PPWD1, RBM4, NPAS2, NKIRAS1, SDF2, SLC25A10, LINS1, BIRC3, ZNF585B, CSNK1E, ZNF414, LNP1, NOL9, MCRIP1, LYZ, PIBF1, RPRD1B, CAPN5, ZNF891, HNRNPU,
RSRC1, STX12, SUGP2, NUMA1, DRC8, PSME4, TSC22D1, ANKZF1, LCK, ZNF329, FOXN3, BCL9L, APLF, RSPO2, SEC22B, TNFRSF21, SCP2, ENC1, PPP1R3G, RGS5, SELENOK, LHPP, TLR1, ABCD2, WNT7B,
MED7, LYRM1, PPIH, AP3M1, ZBTB40, PCK1, SLC25A1, ATPAF2, CCN2, NSMCE2, IGF2BP3, RPS14, RBM5, CEP162, WIPI2, ALLC, XRCC3, TMEM185B, IL13RA1, LIPC, ZNF581, BIVM-ERCC5, BUB1B, UFD1, LUC7L3,
ZBTB32, ATP8A1, REEP5, NFX1, NEO1, LRRC40, DNAJC5, TINAG, ODR4, BICRAL, KBTBD2, SMIM13, SLC25A20, MPEG1, PEDS1, SLC25A11, RND2, DCPH1, PRRC2C, PKMYT1, PSMC3, KRT3, RPUSD2, KCTD9, ACACB,
FAM168A, DLX3, HSPH1, RPS6KC1, SWSAP1, PRELID3A, ARRDC4, SDE2, PSMC4, AHCYL2, POM121L2, MGAT4B, NAT10, UBE3B, NHLRC2, PTPN6, ABCD1, HUS1B, TAF12, PARM1, CHST7, ARSK, RASSF10, TAMALIN, BBC3,
PLRG1, TKFC, VPS13D, KDM4B, SCAMP5, SLC15A4, SRSF10, VDAC3, ATP5PF, HOXB6, ALKBH2, GPLD1, IFT140, SPRED1, PENK, ATAD1, TMEM186, SLC17A1, ZNF503, KIF13B, ELK4, ACTR3, TBX2, DENND10, STRN,
GMNN, WASF1, MRM3, VWA7, TIMM9, RPP21, CRK, GRK4, ZNF684, RPAP2, GLS2, TRA2A, EML2, EVC2, CYB5R1, DENND2D, MRFAP1L1, ZNF613, LZTR1, TEAD1, JCHAIN, TMEM38A, TFF1, NARS2, BANF1,
TMBIM1, VPS18, MRGBP, MARCHF5, IGKV4-1, RALGDS, ID1, TTLL6, NAA80, CSNK1D, ZNF8, SRFBP1, LRRC23, ARL4D, SLC35F2, RTF2, SENP1, KNTC1, SECISBP2L, HSDL2, CD300H, PIN1, ARFGEF2, REXO1, GOLGA2,
DNAJC11, HROB, PHYKPL, ILF2, NUDT18, BAZ2B, TRMT2A, GRIFIN, TNFRSF17, RIC8A, DCTPP1, SEC31A, NR4A3, ZNF14, ZFYVE26, SUGCT, LDAF1, NUFIP1, CNOT1, SNX27, CARS1, SENP7, RGS9, SIPA1L1, UBXN6,
DYNC1I2, CHSY1, AFG1L, DDX23, PREX1, SLC75A1, ELF3, NAA20, SEC63, MRPS11, SPRED3, ZNF781, SELENOO, MIMS1, FRYL, IFI44L, L2HGDH, DOCK8, OSMR, DAAM1, IQCE, FBXO42, SF3A3, BLCAP, ZNF324B,
CEP43, EHMT2, INHBC, DCAF7, GPT2, POLR2E, BORCS6, SLC2A4RG, SWT1, MYO1F, UPF3A, CORO1C, CDKL1, POLA1, TUBGCP5, ABCA6, LACTB, ALDH6A1, C19orf47, CFAP36, CCNL1, GRAMD1B, PIGB, DYNLT1, FRMD3,
SULT1C4, GLB1L, HNF1A, RANGAP1, AMPD2, C12orf57, MYO10, LPAR6, GOPC, FUCA2, PHB2, SP2, LATS1, TRDV3, CRIPAK, ZNF35, CORO6, PAXIP1, SRD5A3, POP7, PRRC1, DDX19B, SLC26A8, SMIM15, HPS6,
YIF1A, RHOQ, JOSD1, HP1BP3, PCYOX1L, TMEM183A, PITPNA, RNF130, RHEB, DYM, KRAS, H3-3A, RGP1, CCDC28A-AS1, WBP1L, ATAD2, SNX16, STRADA, SPOPL, GPATCH11, LOC645967, TM4SF5, BANP, FKBP10, NDUFV3,
PER1, NDUFAF5, MAP2K7, ZDHHC13, ARL6IP5, TFEB, MASTL, SRPRA, GPR153, RETSAT, ZNF501, IGHMBP2, REEP6, SLC35A2, STRIP1, FBXL17, SLBP, HMGCS1, LMO4, MYO18A, B4GALT6, LAMP1, KCNAB3, TMEM41A, AHDC1,
SIN3A, ZNF296, ATP13A1, ADAM22, CINP, ISG15, GEMIN5, SAR1B, ZNF473, ZC3H7B, SRSF2, ATG4C, CCSAP, GLO1, STK17B, ACAT2, ISG20L2, GRIK4, TRMT13, DCUN1D3, NAA15, CFAP184, CNTRL, MATCAP1, CCDC12,
ARHGDIA, ZNF629, ZNF174, CCDC40, HTD2, POFUT3, YARS2, PTCD2, CD59, CLIC2, XRCC4, POMT2, BCL2L11, CCDC66, ELOVL5, NIFK, TUBD1, TMEM232, GSTP1, ERCC6L, SUPT16H, ZNF449, ABCB10, TUT1, CEP290,
PTK6, HSD17B6, ARFGAP1, H2BC13, APMAP, IL15, PRKAB2, TRIM4, HERC1, C22orf46P, LCN8, PEX5, WASHC5, RTN4IP1, SORL1, HPS5, PLS3, NCLN, RUFY2, VAMP2, NFE2L1, UPK2, RALGAPA1, PCDHGB3, HECW2,
TRUB1, TSACC, PPIB, TOR2A, SESN2, MANF, NPW, FAM20B, TAB1, RIPOR3, GNAI3, ZNF521, MAX, FRMPD1, IGSF22, COMMD5, SLC35B3, STYXL1, TSPAN14, CXCL2, MYPOP, CES1, DNAJC21, HTR5A, CASP2,
ACTR3B, FHIP2A, VPS37B, FZD4, FAM13A, METTL15, EIF2B4, MTHFD2, TRAPPC8, TRIM44, P3H1, IL21R, HEXB, E2F2, SLC4A1AP, AGL, PBXIP1, RSRC2, HAUS6, FKBP15, MEIS2, KIF13A, ANKRD35, CTIF, FEZ2,
HMGXB3, IRAK4, ANKRD12, ASB2, HAUS5, ACER3, TULP2, BCR, SHOC2, HMBS, KDM1A, PPP2R5E, ZMYM4, TDP1, CCDC71L, CCT7, PKNOX1, RAB8A, NCBP3, SGK2, DDX39A, MBD2, NIF3L1, KRABD2, RUNX3,
GTF2E1, PHF14, TSN, ACBD4, MAMSTR, C22orf23, MLF1, SHLD1, GSTM4, FAM32A, RPS4Y1, RAB32, ZBTB41, SDR39U1, EFCAB6, FADS2, EAPP, ETFA, RPS21, NEK8, GATAD2A, MOGAT3, MAMDC4, TSEN15, SLC33A1,
HMBOX1, LEPR, DCTD, RPL10A, UCN2, E2F6, FAM222A, MAP4K1, GAA, H1-10, GPR68, TIMM44, ADAT3, SERBP1, PRDM1, CEP89, OVGP1, MAML2, ZNF33B, USP12, NKAPD1, UBE2Q1, KIAA0825, TIMM13, PDS5B,
ANKRD33B, ERO1A, SLC39A8, NPFF, CFAP53, EXOC1, CYSRT1, FGGY, C18orf32, TP53, KLLN, IGLV3-19, DCTN6, ZNF593, CUL2, CENPF, PREPL, RPL23A, MARCHF2, ARHGEF1, SAC3D1, IZUMO1, TSEN54, SIKE1, EXOC7,
CD74, KLHL21, ZFAT, MBTD1, CPTP, LRCH4, HAPSTR1, TUBGCP3, TMEM256-PLSCR3, C17orf100, CPED1, CCDC88A, SEPSECS, KCTD21, RPL3, PPP2R5A, SEPHS2, DAD1, ZBTB45, CNNM2, IGF2BP1, RPS29, IFT172, CCR9, ZNF219,
GMPR, TAOK3, ITGB1BP1, PRMT3, RAB5IF, UQCRH, TRPS1, KDM3A, CDC16, C9orf72, YBX2, HNRNPLL, KIF14, RABGGTA, TGDS, FRRS1L, ARF1, BEST1, NAMPT, INO80B, EHMT1, AIP, SAAL1, ZNF582, MRPL55,
ADRA1D, RPS6KA2, CCDC138, CCDC90B, KRT18, PPP2R5B, SKIC8, PDHB, ZNF195, LONRF3, POT1, ZNF721, CYB561D1, VRTN, EOMES, NOP53, CAPN11, ZNF773, SHLD2, NUP35, PPID, P3H4, RNF187, SLC39A5, SRRD,
ASB6, TOM1L2, NIN, SELPLG, WIZ, HINT2, CEP70, VNN3P, CPHXL, CHTOP, XXYLT1, SLC6A19, MCHR1, FCHO1, ZBTB35, DCAKD, AHR, TCTA, MAP3K21, GPR108, SCLY, TMED6, LGMN, TSHR, MCM3,
KMT5C, TMEM268, CDCA8, POMT1, PXMP2, MADCAM1, PPP4R2, DLST, LEO1, TADA1, SYNGR2, SAA4, SPPL2B, TYMS, YTHDC2, ZNF511-PRAP1, PCDHB13, RUBCN, DUSP11, PTK2, NFAM1, KIAA1671, ATG10, CENPK, JUP,
TPM4, H2AJ, GALE, DNLZ, DSCR8, CLCN3, ADNP, ANKRD36C, NOP14, CPSF3, P2RX4, JUNB, PRKCE, ARSB, XBP1, PINLYP, RHBG, DEDD, KLHL23, PSMA7, LRRC3C, HSF2, CPAMD8, WDR45B, HM13,
RNF40, CPSF4, NQO1, BTK, CEP250, ZNF181, ZDHHC18, PRDM10, FAM161A, GSTZ1, DYNLL2, MRPL3, C8G, CCAR1, MYO19, LTV1, PSMD4, PTPRU, ENKD1, SELENOW, ENTREP3, HSPA4, TBC1D8B, MLH1, VIM,
DHRS1, EXPH5, SSNA1, FRAT2, TRNP1, OAZ1, ADSS2, TZMP1, SARNP, HAO1, POLK, AURKA, STXBP3, SMLR1, BOD1L1, NENF, PARD6B, PDE4A, EWSR1, BHLHE40, SECISBP2, SOWAHC, CEP83, ABHD3, SLC26A6,
NLGN2, TRPC4AP, LIPA, SOD2, REV3L, TMPPE, DOT1L, WDR24, MEX3D, RNASE8, RAC3, CCL20, SDHC, KCTD16, BAG4, C2orf81, DENND5A, PHF19, CHCHD3, KAT2A, OXTR, BAZ1A, GPRC5B, NSUN5, ARSA,
AURKAIP1, IFFO2, RPL36, HLTF, ADD3, FBXO30, CERS2, FAM161B, ATF7-NPFF, DDRGK1, FARSA, KBTBD8, BRD10, AP3D1, WDR19, PRR29, KRT86, OTOP2, ETV1, VSIG1, MSH3, GCLM, LTO1, TAF1, MOK,
PPP1R15B, DRG1, FAU, ITPR2, MICOS10-NBL1, FBRS, NADK2, AMOT, DPYSL2, PCDHB5, UNC13D, TRBJ2-4, ZMYND10, ERCC5, SLC2A2, CCND2, TMEM256, AGFG2, SYBU, GNAZ, GCNT1, ECPAS, COL4A5, ALB, HYAL2,
CTU1, XRN1, GLUD1, KXD1, FBXO31, STARD4, HSPA13, TCF3, GNPDA2, DDIT4, RHOT1, DYNC2I1, C1orf52, EHD1, MRPS17, PPHLN1, CHCHD6, NPM3, CFAP298-TCP10L, ZNF653, CDK1, ARL3, RAB19, TIGD6, CDCA7L,
BAD, NINL, SNX3, DYRK3, ZNF182, ZNF91, C5, BRAT1, FANCM, NAT9, DUSP3, NR2C2, ASNSD1, NDUFAF4, CUL3, NOC2L, AKAP1, COMMD3, CENPI, TSPO2, LITAFD, TMEM187, AKAP13, IP6K1, ZNF654,
COX10, TPI1, ZNF350, PRADC1, CREB3, ZBTB1, UNKL, NOP16, RAF1, TBR1, AMBRA1, USF3, NSD2, SH3GL3, CCL15, NFKB1, ADHFE1, TGIF2, WDTC1, PCDHB4, NREP, FYN, ZNF280C, SLC22A14, AKIRIN1,
MRPL22, KDM1B, PUSL1, CYTH2, EDEM3, IL4I1, COQ5, TRAJ28, DNAJC1, AGPAT2, NUMB, CAPN10, MRPL57, ESYT1, HELB, BAIAP2, TNS3, GNAL, GTPBP8, PHKB, ADK, MED11, BNIP2, FERRY3, SLX9,
NUPR1, POLR1G, CRACR2B, CELSR3, ZNF516, PTPRH, EXD3, SCGB2A1, ARHGEF28, SLC25A33, DAB1, ELOVL6, IFT52, ATF6B, SLCO2B1, SYVN1, SNX9, ACOT8, YIPF7, CDS2, ZNF292, HSPA1B, CCDC163, SEMA4A, MVB12A,
SLC16A6, USP27X, NCAM1, ADCY3, PPP2R2D, HNRNPC, COQ3, TNFRSF4, LSM1, NR5A2, ZNF548, PBX4, TEAD3, FAM216A, POLE4, ATG101, NFAT5, MIXL1, EPHX2, URB2, ITGA2B, ISCA2, NR1I2, MAP2K1, ECT2,
FNBP4, CEP120, HADH, GGPS1, ZKSCAN5, CACUL1, PEX11B, DPP3, ST3GAL2, JAG1, RSL1D1, NDUFV1, TOMM20L, MEST, REL, DCP1B, ARMC6, VAPA, FCGRT, GPR157, SLC27A5, DAGLB, UBE2D4, TPGS2, SAMD12,
ZNF608, ANXA2, ERG28, ENSA, GTPBP2, HEATR3, RPRD2, PHLPP2, TRIM31, KAZALD1, DDX39B, COX6A1, AKR1B15, ADGRG1, ALKBH6, CD68, POLD4, HNRNPA1, GGCX, SLC34A1, CPEB4, PPM1L, PRDM2, PRR11, PACS1,
CYCS, RPL13, SIK2, SPTB, CARF, G6PC1, ZC3H7A, MORC4, STOML1, WDR7, UBR4, ZNF766, MRPL49, FAN1, LARS1, FRMD5, KLB, UBALD1, IGFLR1, ANKRD54, CEP55, PLCD3, UTP23, ZNF572, TCP11L1,
FBH1, CEBPZOS, TMX3, RAG1, TBX15, YKT6, LTBP1, AKR1C3, USP8, USP48, SLC9A7, TEX12, LAMB2, CCAR2, TERF2, AHSA2P, PATL2, DOCK7, DYNLT4, ZSCAN31, TGIF2-RAB5IF, PAQR7, CAPN15, CDC123, LSP1,
SIK3, KLF11, RIMS2, HEATR5A, KCNG3, ABHD18, PIGY, IGF2R, MIER2, IGSF23, ADPGK, MAP3K12, CORO2A, PXDC1, ZBED1, KIAA1958, TBX6, NIPAL2, CBX6, NUFIP2, SRRM3, CYB5R5, ELOVL1, CCNP, ZNF772,
ZNF16, SART3, CDK6, DAPK2, CASP3, TRAV40, LRRC46, EXT1, MAP4, TMC6, CAGE1, APAF1, SNAPC2, SPATC1L, PXN, ACSL4, RAD18, SLX4IP, ZNF311, CHCHD7, EMC8, CCDC88C, COPS7A, ATP9A, VIP,
ZC3H10, LRIG2, GPR3, UPP1, MAP3K14, SSX2IP, TET3, STAG3, ZFR, LOXHD1, LRRC27, ZNF354A, WDR89, ERLEC1, SF3B5, BPGM, SOS2, TTLL12, PPP1R2, TUBA1B, DET1, CREB3L3, GDPD1, WTAP, CTSA,
CSTB, FST, INTS4, MOAP1, ZNF688, ATP1B3, RIT1, RPL41, MED19, CEP95, PDIA5, PIP5K1A, DSCR4, ZNF497, HDAC3, SPTLC2, CRBN, MOB1A, KIFC3, BLOC1S6, GARS1, THEM6, SMIM14, SLC29A3, RCC2,
ATG4D, HIBCH, CCDC28A, SCN9A, KLHL38, MMS22L, PHF1, RGS1, KIF27, CDK11B, GEMIN6, PKIG, PHTF1, CHCHD4, TOP3A, ZSCAN26, H6PD, RMI1, CD52, MRM2, KLHL27, CIC, GOLT1B, ZNF57, SPHK2,
AFG2A, SP1, TGFBR3, ACTR10, MOB4, DHX29, ETAA1, PIK3AP1, PDCD6, MFSD12, BET1L, BCL6, GAREM1, HOXB9, SMURF1, PHF7, MOB3B, ACVR2A, RUVBL2, ANKRD50, ZMYND12, ACAP3, CCDC191, JAGN1, FBXO43,
ERCC1, CDC42EP4, GP6, BPHL, TAP2, AGT, ITGB1, C18orf54, MIGA1, RFC1, FITM2, ISY1, DCP2, ABCC1, TRAPPC2B, CEPT1, MZT2A, FAM174B, ABCC4, AGPAT5, THAP11, SLC26A7, TRAM2, LSM5, TRAV13-2,
THAP3, MON1B, EVI5L, INPP4A, SLC25A13, TNPO2, AAMP, RAPGEF5, PABPC4, DYNC1H1, DBP, SFXN2, HIKESHI, ABCG1, CD14, TEX22, EAF2, HDAC5, CXCR6, COX20, BLM, MARCHF4, MOCS3, RAC2, ADCK1,
CCDC8, SH3GL1, MASP1, LRRC8D, FGG, PLAG1, ZNF576, SELENOH, HERPUD2, WDR41, WDR4, DMBX1, GALK2, LGALS3, CTNNBIP1, EIF3D, ZFP1, MARF1, MSANTD2, ZFHX3, TMEM87B, KLHL41, IFT70A, SLC2A14, SCAMP2,
PATL1, SHB, MBTPS2, DUSP2, PDCD7, KSR1, YJU2B, PLD2, PRIMA1, FLCN, RNFT1, SOX7, RBM12, GOLM2, SAP18, RFX2, SLC19A2, SMARCA1, RAB11FIP4, TNFAIP1, DNAH6, MBNL1, CXorf38, GPR132, TOB2,
CLSPN, PPM1K, DGKQ, WDR43, LOXL2, MIS18A, OSBPL10, HCCS, TUFT1, SRP9, RABL2A, ARG1, FERMT3, NAGA, GAB3, HEXIM2, DECR1, RPS3, SNAPIN, PRMT1, PRICKLE4, ZNF316, ATAD2B, RHOD, MACROH2A2,
HPN, COA6, PLIN3, SDHAF4, CAMLG, RSBN1, S1PR2, MIPOL1, TRAV2, STMN3, EIF5B, NIPSNAP2, RBP4, BRF1, MBTPS1, MED18, MRPS9, C1orf122, ZNF45, AKR1B10, BCAT2, SBK3, HIPK1, DEXI, ARMH4,
TRMT6, ETNK2, OTX1, MAZ, KAT6B, TNNI3, SLC7A9, XPOT, MYO9A, HECTD4, TAOK1, QSOX1, RTN4R, C3orf38, PCIF1, ARFRP1, TMF1, CDCA2, PJA2, LAMA5, ITGA4, WAPL, SLTM, CCT8, TCFL5,
RUFY1, RAD51AP1, TBC1D13, PHF3, PRR14L, GTF2A1, M6PR, MCM4, LSM2, FBXL14, UBE4A, PPP2R3B, DKK1, HP, NUDT13, RAB10, MAP1A, E2F1, IER3, SEMA4C, ABCB6, DPH6, ZNF396, TOGARAM1, THUMPD3,
RAB42, C16orf46, RPS17, MUC1, PDXK, PARK7, LSM14B, MKRN2, ATP6V0C, CHST15, ZBTB25, IGLV10-54, UBL5, NKAIN4, BNIP3, PPA2, RAB11B, MRPL54, TES, FOXO3, CMSS1, SOCS1, CACTIN, SSH2, MRPL4,
DGKA, GRK5, SLC25A5, SAP30, RSPH3, STARD10, ZDHHC5, NUTM1, GRN, FAM43B, DPP8, TMEM63B, SATB2, THADA, MND1, GADD45G, HPF1, SLC20A2, TMEM134, MAP2K2, SEC62, TAF5, MTIF2, CTSZ, GDPGP1,
BORA, LGALSL, CNOT11, NIPAL1, GPAM, COA3, SH3BGRL, MEIS1, OGFOD2, PNOC, CMPK1, MRPL11, IL12B, ARHGAP9, SPESP1, YAE1, RC3H1, CMTR1, DESI1, ZSWIM6, FBXL9P, NABP2, CCNB1IP1, TMEM205, SETD6,
GDPD4, SYT11, GTF2F1, SPG7, CYP1A1, CDT1, PAXBP1, CDC50A, SLC25A44, MPC1, ADGRA3, WWTR1, NUDC, RSBN1L, NME3, ZNF584, SLC71A1, PRPF38B, GDF5, ANXA2R, MORN3, WNK1, PYCR3, SRI, RAPGEF1,
RHOG, TLE6, EPCAM, ICE2, TSPAN10, S1PR5, USP43, EPRS1, ANO8, GGN, MPG, SASS6, SHC2, WDR31, NOB1, CDKN1B, TRIM25, PRPF19, SMCHD1, TM4SF1, PARD6A, RLF, RBM33, SNX31, CFAP20,
GFRA2, CTDSP2, COPS2, CPOX, SCPEP1, CPAP, ZNF770, OGFOD1, PFDN2, QRICH1, C2CD3, ZNF266, FBXO34, BAP18, TRIM27, SRP68, IKBIP, TYK2, IARS1, GARIN5A, AMIGO3, SEC14L1, SH3BGRL3, ST6GALNAC1, RTCA,
LMCD1, CHFR, ZNF318, NEDD4L, DSE, TOMM40L, CEP44, APOE, ADAMTS3, RNPS1, VRK3, MTHFD1L, UXS1, TMED5, CCDC146, TMEM167B, BRD9, CDC25A, UBE2E1, VAMP7, GTF3C4, CDR2, RNF185, ANGPTL8, ENDOV,
TAOK2, PEX6, UPP2, CHAC2, UXT, KNG1, MRTO4, HSPB9, ACAT1, PAN3, TCF7L2, MPI, IFT88, ZNF235, HSPA4L, SRRM1, CASP9, YWHAB, ZNF335, CD53, SPRING, MCF2L2, CCDC125, TUBB2A, CCDC13,
PPRC1, PLCH1, TGM2, DPY30, ZNF480, LHFPL2, IKZF5, USP10, NEDD8, PIK3C2B, SCFD1, SNAPC5, CPSF2, PAGR1, RAB34, UBE2E3, ZFP91, SLC5A3, TUBA4A, HS2ST1, RAB5C, RNF115, SFPQ, DCAF4, CNNM3,
RPL9, ARCN1, TAF1A, TAPBPL, ACTN3, RPGRIP1L, AFF3, MAPKAPK2, LRPAP1, COA1, SMG5, GDF9, IL40, CCDC174, SIVA1, C6orf163, MTTP, BAG6, GOLIM4, KDM7A, SPATA1, METTL23, SSR2, HSPA6, ITGB2,
DEFB133, HELZ2, SFR1, DNAJC30, CTC1, VPS26A, FAM186A, OPTN, ACSL3, EPHA6, ENOX2, COTL1, CPSF4L, TSKU, CCDC22, RILP, CLTB, ZNF675, YAF2, CPB2, MAB21L3, MELTF, IRF3, TOPORS, TERF1,
DNAH12, MYBPC1, APBB3, BRD8, GPR35, KCNJ6, COX18, SYT7, MYB, SYF2, DDA1, CDKN3, EPOR, MCRIP2, DNAJB5, ELP1, MRPL27, ARMC8, BCL11A, EFCAB7, NFATC2, KCTD20, HINT1, VAC14, DLX6,
MRPL42, CIB1, JUN, GRIK2, RIN1, RNF126, NOL7, HAVCR1, PLEKHA8, P2RX5, USP45, ETV4, BUD13, FYRD1, FBXO38, HIRIP3, DNAJB14, TRAV23DV6, IGLV2-33, HNRNPUL2-BSCL2, GPR148, VARS2, XPR1, FCMR, FAM47E,
C6orf62, ESAM, NECTIN2, HAT1, KSR2, LDLRAD4, LCTL, ZNF594, GET1, RPA3, BRMS1L, COX14, MOB3C, SSRP1, SHC3, USP22, TNRC6C, LRIF1, KLHL32, ST3GAL6, RBM48, FGL1, PDE12, IDH3B, SCARB1,
ZFPL1, RNASE11, ARHGAP1, ERLIN1, TRIM41, VCPIP1, AP4B1, LTBP2, AKIRIN2, EPHB3, ODAD1, ARV1, UQCC6, STAT2, FOXL1, DNAJC24, AMBP, UNK, FAM149B1, ZNF814, HNRNPD, ARL2-SNX15, TLR6, NUP62, KMT2C,
TSPAN9, RAPGEF2, CXXC5, FAM111A, ACBD3, BIRC6, FAM204A, CXCR3, EPHB6, CHRNA5, DONSON, PIF1, CHPF, HCFC1R1, SORBS2, RMC1, RHPN1, RAB1A, SFTA2, MLX, PTGES3, EXT2, TAX1BP3, LAMTOR4, ANG,
CIAO1, CSTF2T, CNRIP1, LIAT1, FBXO5, MED25, FNDC8, NBPF26, PBX2, TRAJ10, ATN1, MARCHF8, TSNAX, SQLE, DLC1, TFG, CCNT2, TGFB1, RAB13, TEC, HOXB5, AP1M1, PIP4K2C, PLK2, REX1BD,
FETUB, EIF2AK2, PIK3R1, MZT1, RNF214, MYL6, PTK2B, COMMD9, MITF, ZSCAN21, STX11, CLDN1, IPMK, FLAD1, PPP2R5C, PPP1CC, ZSCAN30, GAST, RAB3IP, UGGT1, PI4K2A, NUCKS1, ZNF670-ZNF695, NUP210, LRRC1,
BRWD3, KLHL33, HNRNPR, EPM2A, C5orf52, ZGRF1, NIPA2, RHBDF2, UMAD1, FLVCR2, DDR1, MLXIPL, CCL25, ZNF184, ZFP36L1, TCF25, CHCHD1, SENP3-EIF4A1, DOLK, PCDHB7, GPC3, SP5, PRR14, AFDN, SSU72,
C5AR1, ABHD17B, KIF5C, DPY19L3, PERCC1, ARHGEF37, TJP3, ALKBH7, B4GALT7, TGS1, ZNF786, ANKRD40, CCDC59, HDAC8, RGL2, POLR3K, NUCLEOLIN, RPL14

Transcription factor: ARID3A (AT-rich interaction domain 3A)
